negative regulation of response to extracellular stimulus
Homo sapiens, Harmonizome dataset GO Biological Process Annotations

Any process that stops, prevents, or reduces the frequency, rate or extent of a response to an extracellular stimulus. (Gene Ontology, GO_0032105)

Link: http://amigo.geneontology.org/amigo/term/GO:0032105
Set type: biological process
Association: gene-biological process associations from curated gene annotations
Measurement: association by literature curation

Genes (25):
BBS2, BBS4, CARTPT, CCK, CHMP4A, CHMP4B, CLN3, KANK2, LEP, LZTS1, MKKS, MTOR, NENF, NPC1, NPFF, NRBP2, PINK1, PPARA, QSOX1, SCFD1, SNAI2, SPX, TIGAR, TP53, UCN
